ZFP37 (ZFP37 zinc finger protein)
Homo sapiens, ChEA3 tissue library, muscle

Content: genes co-expressed with the factor in samples of this tissue

Co-expressed genes (300):
ZNF136, ODAD2, ZNF724, CCDC15, TEX10, OR4P1P, ESCO2, RPS3AP17, IGHVIII-13-1, MTND2P39, RPL29P25, FAM74A4, CGAS, OR9G4, HSP90AA2P, OR8I1P, OR2N1P, ZNF90P1, GAPDHP62, RP11-804M7.1, NLRP8, RPL7AP6, RIOK2, RPL13AP23, DEFB105B,
LLNLF-191E4.2, RP11-175P19.2, POTEE, KRTAP9-3, RP11-144L1.8, ZNF180, RP11-382D8.5, OR9M1P, MDS2, SVOP, EIF3EP2, OTOA, RPL4P2, CRTAM, CCDC138, UMPS, SLC6A11, LIPC, RP5-961K14.2, HNRNPDLP1, LARP1BP3, TRIM59, RP11-310N16.1, OR4A42P, ZNF726,
TTC5, ZNF490, RPSAP69, RP11-208P4.1, PLA2G2D, RP11-1030E3.2, XRCC6P2, AL360294.1, SYN3, SLC25A1P2, CLCN2, ZNF563, PCDHA9, PRAMEF19, CHRNB4, GAPDHP2, TLR10, AC003080.4, ZP2, ZNF852, RPS7P4, FGFR1OP2P1, RP1-217P22.2, EEF1A1P42, RPL5P2,
RP11-488L18.1, RPH3A, KLK11, CCDC150, CEACAM8, RP11-736K12.1, ZNF2, RP11-468N14.12, PRR23C, GU182338.2, OTUD6A, PPIAP17, KRTAP13-5P, KRABD4, ZNF570, RP11-774G5.1, EEF1B2P6, ZNF486, AC106901.1, ZNF616, CTD-3051L14.14, NMUR1, OR4A17P, ZHX1-C8orf76, LRRC34P2,
RPL7P59, PAPOLG, IGKV2-14, RP11-598F17.2, HLA-DQB3, VSIG1, RP11-266I3.1, FAAP24, DEPDC4, ZNF729, GS1-466O4.5, HSD17B13, RP1-91N13.1, DEFB114, RP11-168J5.2, CYP3A43, FNBP1P1, GTF3C3, RPSAP49, GAPDHP38, CNTLN, RPL5P11, DEFB113, IGKV3D-34, KSR1P1,
TSLIG2, DEFB112, PARPBP, MYH16, KRTAP3-4P, IGHVII-22-1, RP11-14J7.1, MTCO3P46, SNIP1, ZNF20, CTD-2151L9.2, CT47A10, CT47A2, CT47A3, CT47A4, CT47A5, CT47A8, CT47A9, RPL9P32, MTCO1P56, LL22NC03-48A11.14, RP11-382J24.2, IGHV3-25, AC007969.5, RP1-300I2.3,
RP3-380C13.2, RP3-417G15.1, MTND4LP21, OR6N2, TSPY17P, DLGAP5P1, MTND4LP20, RPL22P5, TMEM209, IGHVII-26-2, IGHVII-62-1, RP11-760D2.9, FAM197Y1P, DEFA7P, MTND6P1, MTBP, IGHVIII-25-1, RPSAP15, IGHVIII-47-1, ZNF846, IGKV2-19, TAAR7P, GU182353.5, GU182355.5, NPM1P5,
GU182360.3, IGHVII-53-1, RP4-655C5.7, RPS29P28, RP11-548K12.11, IGLV10-67, RP11-24P24.1, RP11-417P24.1, UBDP1, KCNC2, RP11-467N20.6, RP5-1021I20.7, SSX14P, IGHVII-49-1, RP11-548K12.13, AC023274.4, LL22NC03-24A12.8, RP11-429G17.2, MTND1P1, IGHVII-15-1, IGHVIII-67-3, RP11-373D7.1, RP11-373F14.1, ITPRIPL1, WI2-2221J1.1,
NT5C3AP1, RP13-34L8.8, RP11-536C10.9, IGKV3OR2-5, GU182339.12, GU182347.12, AC010141.1, RP5-1114G22.1, LL22NC03-84E4.8, RP11-275N1.3, AGXT, GPM6BP1, GPM6BP2, KB-1582A10.2, RP1-85D24.4, TSPY18P, TSPY19P, TRAPPC2P7, CYP4F36P, MTND2P3, PNPLA4P1, RP11-108F14.1, RP5-1014O16.10, GU182352.6, IGKV2D-38,
RP11-790L1.3, TSPY23P, USP9YP8, RP11-448N11.3, BRK1P2, AB019438.66, AC005042.1, AC006499.9, AC008622.1, AC008641.1, AC010154.2, AC011380.1, AC012363.1, AC016734.1, AC018902.1, AC022210.1, AC026449.1, AC055866.1, AC063956.1, AC063956.2, AC069499.1, AC073130.2, AC087651.1, AC098784.1, AC104581.1,
AC105009.1, AC126407.1, AL049872.1, AL135842.1, AL138751.1, AL158839.1, AL162426.1, AL356135.1, AP000350.8, AP001888.1, CDY19P, CH17-184J24.2, CH17-223I5.7, CR759815.1, CR847794.1, CTD-3216D2.4, DNAJC19P2, GU182339.6, GU182343.5, GU182351.11, GU182354.3, GU182354.5, GU182358.3, IGHD1-1, IGHD1-14,
IGHD1-20, IGHD1-26, IGHD1-7, IGHD1OR15-1A, IGHD1OR15-1B, IGHD2-21, IGHD3-16, IGHD4-11, IGHD4-17, IGHD4-23, IGHD4-4, IGHD4OR15-4A, IGHD4OR15-4B, IGHD5-12, IGHD5-18, IGHD5-24, IGHD5-5, IGHD5OR15-5A, IGHD5OR15-5B, IGHD6-13, IGHD6-19, IGHD6-25, IGHD6-6, IGHD7-27, IGHJ1P
